abnormal macula densa morphology
Mus musculus (genes given as human orthologs), Harmonizome dataset MPO Gene-Phenotype Associations

any structural anomaly of the specialized group of densely packed epithelial cells marking the origin of the convoluted portion of the distal tubule of a nephron, in contact with the afferent arteriole of the renal corpuscle and contiguous with the juxtaglomerular cells; these cells are tall, thin and columnar, have prominent nuclei, and act as sensors of solute concentration and flow of tubular fluid (Mammalian Phenotype Ontology, MP_0011299)

Link: http://www.informatics.jax.org/searches/Phat.cgi?id=MP:0011299
Set type: phenotype
Association: gene-phenotype associations from phenotyping studies of knockout mice
Measurement: association by various assays depending on phenotype

Genes (2):
- NR3C2 (nuclear receptor subfamily 3 group C member 2)
- REN (renin)
